# abnormal gonadal ridge morphology

Organism: Mus musculus
Source: Mouse Genome Informatics, Mammalian Phenotype annotations of single-gene genotypes

any structural anomaly of the elevation of thickened mesothelium and underlying mesenchyme found on the ventromedial border of the embryonic mesonephros in which the primordial germ cells become embedded, establishing it as the primordium of the testis or ovary

Genes whose perturbation gives this phenotype (3):
- at (atrichosis): at/at PMID:476239
- Nr5a1 (nuclear receptor subfamily 5, group A, member 1): Nr5a1<tm1Klp>/Nr5a1<tm1Klp> PMID:8187173
- Wt1 (WT1 transcription factor): Wt1<tm1Jae>/Wt1<tm1Jae> PMID:8395349

Further genes annotated to more specific terms (3):
- Osr1 (odd-skipped related transcription factor 1)
- Emx2 (empty spiracles homeobox 2)
- Mycn (Mycn proto-oncogene, bHLH transcription factor)

Identifier: MP:0011411
Synonyms: abnormal genital ridge morphology
Parent terms: is a abnormal embryonic tissue morphology
Child terms with annotated genes: gonadal ridge hypoplasia (3)
